# autophagosome-dependent secretion

Organism: Rattus norvegicus
Source: Gene Ontology annotations
Aspect: biological process
Evidence codes: ISO sequence orthology; ISS sequence or structural similarity

A process of exocytosis that uses the autophagy machinery to facilitate secretion of the cytosolic cargo such as leaderless cytosolic proteins which cannot enter the conventional secretory pathway operating via the endoplasmic reticulum and the Golgi apparatus.

Genes annotated directly (1):
- Apold1 (apolipoprotein L domain containing 1): involved in, ISS; ISO

Identifier: GO:0160192
Synonyms: autophagy-dependent secretion; secretory autophagy
Parent terms: is a exocytosis; is a establishment of organelle localization; is a autophagosome localization
